Cell type: Effector CD8+ memory T (Tem) cell, Peripheral blood
Species: Homo sapiens
Database: CellMarker 2.0
Cell Ontology: CL:0000913
Papers: Landscape of Infiltrating T Cells in Liver Cancer Revealed by Single-Cell Sequencing. Cell 2017 (PMID 28622514)
Tissue: Peripheral blood
Condition: normal

Marker genes (85):
- ADAM8 (ADAM metallopeptidase domain 8): single-cell sequencing (PMID 28622514)
- ADGRG1 (adhesion G protein-coupled receptor G1): single-cell sequencing (PMID 28622514)
- ADRB2 (adrenoceptor beta 2): single-cell sequencing (PMID 28622514)
- AGTPBP1 (ATP/GTP binding carboxypeptidase 1): single-cell sequencing (PMID 28622514)
- AHNAK (AHNAK nucleoprotein): single-cell sequencing (PMID 28622514)
- ARHGAP25 (Rho GTPase activating protein 25): single-cell sequencing (PMID 28622514)
- ARL4C (ARF like GTPase 4C): single-cell sequencing (PMID 28622514)
- BIN2 (bridging integrator 2): single-cell sequencing (PMID 28622514)
- C12orf75 (chromosome 12 open reading frame 75): single-cell sequencing (PMID 28622514)
- C1orf21 (chromosome 1 open reading frame 21): single-cell sequencing (PMID 28622514)
- CAPN2 (calpain 2): single-cell sequencing (PMID 28622514)
- CASP8 (caspase 8): single-cell sequencing (PMID 28622514)
- CD300A (CD300a molecule): single-cell sequencing (PMID 28622514)
- CEP78 (centrosomal protein 78): single-cell sequencing (PMID 28622514)
- CX3CR1 (C-X3-C motif chemokine receptor 1): single-cell sequencing (PMID 28622514)
- DSTN (destrin, actin depolymerizing factor): single-cell sequencing (PMID 28622514)
- EFHD2 (EF-hand domain family member D2): single-cell sequencing (PMID 28622514)
- EMP3 (epithelial membrane protein 3 (MAM blood group)): single-cell sequencing (PMID 28622514)
- FCGR3A (Fc gamma receptor IIIa): single-cell sequencing (PMID 28622514)
- FCGR3B (Fc gamma receptor IIIb): single-cell sequencing (PMID 28622514)
- FCRL6 (Fc receptor like 6): single-cell sequencing (PMID 28622514)
- FGFBP2 (fibroblast growth factor binding protein 2): single-cell sequencing (PMID 28622514)
- FGR (FGR proto-oncogene, Src family tyrosine kinase): single-cell sequencing (PMID 28622514)
- FLNA (filamin A): single-cell sequencing (PMID 28622514)
- GAB3 (GRB2 associated binding protein 3): single-cell sequencing (PMID 28622514)
- GK5 (glycerol kinase 5): single-cell sequencing (PMID 28622514)
- GLUL (glutamate-ammonia ligase): single-cell sequencing (PMID 28622514)
- GNLY (granulysin): single-cell sequencing (PMID 28622514)
- GZMB (granzyme B): single-cell sequencing (PMID 28622514)
- GZMH (granzyme H): single-cell sequencing (PMID 28622514)
- ITGAM (integrin subunit alpha M): single-cell sequencing (PMID 28622514)
- KCNAB2 (potassium voltage-gated channel subfamily A regulatory beta subunit 2): single-cell sequencing (PMID 28622514)
- KLRD1 (killer cell lectin like receptor D1): single-cell sequencing (PMID 28622514)
- KLRF1 (killer cell lectin like receptor F1): single-cell sequencing (PMID 28622514)
- LGALS1 (galectin 1): single-cell sequencing (PMID 28622514)
- LILRB1 (leukocyte immunoglobulin like receptor B1): single-cell sequencing (PMID 28622514)
- LITAF (lipopolysaccharide induced TNF factor): single-cell sequencing (PMID 28622514)
- LLGL2 (LLGL scribble cell polarity complex component 2): single-cell sequencing (PMID 28622514)
- LPCAT1 (lysophosphatidylcholine acyltransferase 1): single-cell sequencing (PMID 28622514)
- LUZP6 (leucine zipper protein 6): single-cell sequencing (PMID 28622514)
- MBP (myelin basic protein): single-cell sequencing (PMID 28622514)
- MTSS1 (MTSS I-BAR domain containing 1): single-cell sequencing (PMID 28622514)
- MYO1F (myosin IF): single-cell sequencing (PMID 28622514)
- MYO1G (myosin IG): single-cell sequencing (PMID 28622514)
- NHERF1 (NHERF family PDZ scaffold protein 1): single-cell sequencing (PMID 28622514)
- OSBPL5 (oxysterol binding protein like 5): single-cell sequencing (PMID 28622514)
- PATL2 (PAT1 homolog 2): single-cell sequencing (PMID 28622514)
- PIK3R5 (phosphoinositide-3-kinase regulatory subunit 5): single-cell sequencing (PMID 28622514)
- PLEK (pleckstrin): single-cell sequencing (PMID 28622514)
- PLEKHG3 (pleckstrin homology and RhoGEF domain containing G3): single-cell sequencing (PMID 28622514)
- POFUT4 (protein O-fucosyltransferase 4): single-cell sequencing (PMID 28622514)
- PRKCB (protein kinase C beta): single-cell sequencing (PMID 28622514)
- PRSS23 (serine protease 23): single-cell sequencing (PMID 28622514)
- PXN (paxillin): single-cell sequencing (PMID 28622514)
- RAP1B (RAP1B, member of RAS oncogene family): single-cell sequencing (PMID 28622514)
- RAP1GAP2 (RAP1 GTPase activating protein 2): single-cell sequencing (PMID 28622514)
- RAP2B (RAP2B, member of RAS oncogene family): single-cell sequencing (PMID 28622514)
- RASSF1 (Ras association domain family member 1): single-cell sequencing (PMID 28622514)
- RGS19 (regulator of G protein signaling 19): single-cell sequencing (PMID 28622514)
- RNF166 (ring finger protein 166): single-cell sequencing (PMID 28622514)
- S1PR5 (sphingosine-1-phosphate receptor 5): single-cell sequencing (PMID 28622514)
- SAMD3 (sterile alpha motif domain containing 3): single-cell sequencing (PMID 28622514)
- SH3BP5 (SH3 domain binding protein 5): single-cell sequencing (PMID 28622514)
- SH3BP5-AS1 (SH3BP5 antisense RNA 1): single-cell sequencing (PMID 28622514)
- SLC2A1 (solute carrier family 2 member 1): single-cell sequencing (PMID 28622514)
- SLCO4C1 (solute carrier organic anion transporter family member 4C1): single-cell sequencing (PMID 28622514)
- SPON2 (spondin 2): single-cell sequencing (PMID 28622514)
- SRPK2 (SRSF protein kinase 2): single-cell sequencing (PMID 28622514)
- STK10 (serine/threonine kinase 10): single-cell sequencing (PMID 28622514)
- SYNE1 (spectrin repeat containing nuclear envelope protein 1): single-cell sequencing (PMID 28622514)
- TAGLN2 (transgelin 2): single-cell sequencing (PMID 28622514)
- TBX21 (T-box transcription factor 21): single-cell sequencing (PMID 28622514)
- TGFBR3 (transforming growth factor beta receptor 3): single-cell sequencing (PMID 28622514)
- TM4SF19 (transmembrane 4 L six family member 19): single-cell sequencing (PMID 28622514)
- TM4SF19-DYNLT2B (TM4SF19-DYNLT2B readthrough (NMD candidate)): reported as TM4SF19-TCTEX1D2; single-cell sequencing (PMID 28622514)
- TPST2 (tyrosylprotein sulfotransferase 2): single-cell sequencing (PMID 28622514)
- TTC16 (tetratricopeptide repeat domain 16): single-cell sequencing (PMID 28622514)
- TTC38 (tetratricopeptide repeat domain 38): single-cell sequencing (PMID 28622514)
- USP28 (ubiquitin specific peptidase 28): single-cell sequencing (PMID 28622514)
- VCL (vinculin): single-cell sequencing (PMID 28622514)
- VEZF1 (vascular endothelial zinc finger 1): single-cell sequencing (PMID 28622514)
- WDR37 (WD repeat domain 37): single-cell sequencing (PMID 28622514)
- ZEB2 (zinc finger E-box binding homeobox 2): single-cell sequencing (PMID 28622514)
- ZEB2-AS1 (ZEB2 antisense RNA 1): single-cell sequencing (PMID 28622514)
- ZNF600 (zinc finger protein 600): single-cell sequencing (PMID 28622514)
